GRK5 (G protein-coupled receptor kinase 5)
Homo sapiens, KEA3, GTEx.coexp library

Content: genes co-expressed with the kinase across GTEx samples

Co-expressed genes (300):
A2M, A2M-AS1, A4GALT, ACOT9, ACTN4, ACVRL1, ADAMTS10, ADAMTS7, ADAMTS9-AS2, ADAMTSL3, ADCY4, ADGRF5, ADGRL2, ANO6, ANTXR1, AOC3, APOL3, AQP1, ARAP3, ARHGAP31, ARHGEF17, ASPN, ATL3, ATP8B2, BCL6B,
BMPR2, BNIP2, C11orf96, C1orf54, C1QTNF1, C1QTNF2, C1QTNF5, C1QTNF7, CACTIN-AS1, CALCRL, CALHM2, CALHM5, CASP12, CASP4LP, CAV2, CAVIN1, CAVIN3, CCDC102A, CCDC107, CCDC50, CCN5, CD151, CD302, CD93, CDH5,
CHSY1, CHSY3, CLEC14A, CLEC1A, CLIC2, CLIC4, CMAHP, CMKLR1, COL14A1, COL18A1, COL21A1, COL4A1, COL4A2, COL4A2-AS1, COL4A2-AS2, COL8A2, COX4I2, CPED1, CPNE8, CPXM2, CRIP1, CRIP2, CRTAP, CRTC3, CSPG4,
CSRP2, CTSO, CYB5R3, CYBRD1, DCHS1, DDAH2, DIAPH2, DLC1, DOCK6, ECM2, ECSCR, EDNRA, EFEMP1, EFEMP2, EGFL7, EHD2, ENG, EOGT, EPAS1, ERG, ESAM, ESD, ESYT2, EXT1, FADS3,
FAT4, FBLIM1, FBLN5, FBXL7, FCHSD2, FERMT2, FGD5, FILIP1L, FLNA, FMO2, FMOD, FOXC1, FOXC2, FOXP1, FRY, FSTL3, GIMAP8, GJA4, GLIS2, GLT8D2, GPR20, HDAC7, HEYL, HLA-F-AS1, HMCN1,
HSPA12B, HSPG2, ID3, IGFBP7, IL15RA, ILK, INMT, INPP5B, ITGA1, ITGA10, ITGA7, ITGA8, ITGA9, ITGB5, JAK2, KANK2, KANK3, KCNA5, KCTD10, KLF7, LAMB2, LBH, LDLRAD2, LETR1, LHFPL6,
LIMS2, LINC00028, LINC00670, LINC02875, LRRC32, LRRFIP1, LTBP1, LTBP2, LTBP3, MAFK, MAN2B2, MAP7D3, MARVELD1, MBNL1, MCAM, MFAP4, MFGE8, MICA, MINDY4, MMP23B, MMRN2, MSC-AS1, MSN, MSRB3, MXRA7,
MYADM, MYH9, MYO1C, MYOCD, NBEAL1, NEDD9, NGF, NKD1, NOX4, NPR1, NR2F2-AS1, NTF3, NUCB1, OGN, OLFML1, OMD, PABPC4L, PALM2AKAP2, PCAT19, PCDH12, PCDHB12, PCDHB7, PCDHB9, PCOLCE2, PCSK7,
PDE3A, PDE5A, PDGFRB, PEAR1, PKD2, PKIG, PLAC9, PLEKHG2, PLEKHH2, PLS3, PLSCR4, PLXDC2, PLXND1, POGLUT3, PPP1R14A, PRDM6, PRELP, PRKG1, PTGIR, PTGIS, PTPN12, PTPRB, PTPRG, PTTG1IP, PXDC1,
RAB34, RAI2, RAMP2, RAMP3, RAP1B, RASL12, RASSF3, RBMS1, RBMS2, RBMS3, RBPMS, REM1, RFTN1, RGS3, RHBDF1, RHOA, RHOC, RHOJ, RIPOR1, ROCK1, RRAS, RSU1, SCARF2, SELP, SERPING1,
SH3RF3, SHROOM4, SLC12A4, SLC27A3, SLFN11, SLIT3, SMAD6, SMAD7, SMIM10, SNX9, SOD3, SPRY4, STARD8, STING1, STK38L, SUN2, SUSD5, SYDE1, TAGLN, TAMALIN, TBC1D2B, TBX2, TBX2-AS1, TBXA2R, TCF21,
TCF7L1, TEAD2, TEK, TFPI, TGFBR2, TIE1, TIMP2, TIMP3, TINAGL1, TLN1, TMEM109, TMEM204, TMEM255B, TMEM35B, TMEM47, TNFSF12, TNS1, TNS2, TNXB, TRABD2B, TTC28, VWF, WTIP, WWC3, WWTR1
